Organism: Mus musculus
Source: miEAA, miRWalk GO mature

microRNAs (18):
mmu-let-7b-5p, mmu-miR-133a-3p, mmu-miR-136-5p, mmu-miR-149-5p, mmu-miR-15a-5p, mmu-miR-17-5p, mmu-miR-19b-3p, mmu-miR-1a-3p, mmu-miR-223-3p, mmu-miR-24-3p, mmu-miR-301b-3p, mmu-miR-30e-5p, mmu-miR-324-3p, mmu-miR-340-5p, mmu-miR-34b-5p, mmu-miR-541-5p, mmu-miR-758-3p, mmu-miR-7b-5p

microRNA set: GO0005520 insulin like growth factor binding
